Organism: Homo sapiens
Source: miEAA, GO Annotations indirect mature

microRNAs (26):
- hsa-miR-5010-5p
- hsa-miR-29a-3p
- hsa-miR-486-3p
- hsa-miR-16-5p
- hsa-miR-26a-5p
- hsa-miR-1245b-3p
- hsa-miR-6794-5p
- hsa-miR-4763-3p
- hsa-miR-4697-5p
- hsa-miR-6722-3p
- hsa-miR-6846-5p
- hsa-miR-4716-3p
- hsa-miR-6721-5p
- hsa-miR-1909-3p
- hsa-miR-4790-3p
- hsa-miR-1207-5p
- hsa-miR-6741-5p
- hsa-miR-4506
- hsa-miR-5187-5p
- hsa-miR-30a-5p
- hsa-miR-6848-5p
- hsa-miR-6798-5p
- hsa-miR-4488
- hsa-miR-4525
- hsa-miR-636
- hsa-miR-1237-5p

microRNA set: negative regulation of vascular endothelial growth factor production (GO:1904046)
